NDUFA4L2
Homo sapiens, miEAA, NPInter precursor

microRNAs (3):
hsa-mir-29c, hsa-mir-150, hsa-mir-6807
